Organism: Homo sapiens
Source: Enrichr library DepMap CRISPR GeneDependency CellLines 2023
Set type: genes whose CRISPR knockout reduces the fitness of a cancer cell line
Resource: https://depmap.org/

Genes (427):
ITGAV HDHD3 MRPL17 RBSN FOSL1 PIN4 GOLGA6D ARHGEF7 UBE2Q1 ARHGEF5 RBM12B FA2H ADRM1 NDUFB2 JDP2 H4C5 THAP5 HIKESHI GLRX5 MRPL16 BRCA1 KATNB1 MAPRE1 COA5 CRYGD
PHGR1 PAK2 CENPF CTNNB1 ENSA CHTF18 ZNF322 FANCD2 MRPL58 NSUN5 NPB DNLZ LAGE3 RPUSD4 PIGY KRT6A SYNCRIP CFAP410 POLR1G AIFM1 ZFP36L1 ZNF789 MRPS25 EHMT2 MRPL24
CNPY2 NCOA5 TUBB4B BCS1L NDUFAF3 MRPS18B C1QBP KRT8 MUC20 ARHGDIA RBPJ CIRSR GOLGA6B PPM1D PHF12 CA5A ARPC5 EAF1 TEDC1 USP17L10 NDUFS7 CCDC137 METTL1 DOCK4 SLC2A1
RANBP3 NDUFV2 NSUN4 TRIT1 FANCA ATP5MC1 TAF13 EPOP RAB40C OR4C46 PSPC1 TWNK COA7 RC3H1 COQ7 PDCD5 BLTP2 DDX19A MYG1 MAPK1 SULT1A1 PVRIG SP2 NR2F2 INTS14
ATP5MC2 TADA3 UQCRQ ACACA NDUFS2 PHF23 PLEKHM1 RAB7A RPL36A BRAP CNOT2 MRPS7 FBXL6 NDUFV1 PRKAR1A FAF1 UGT2B11 MRM2 RANBP1 FBLIM1 NPM1 TUBE1 SGCE MBTPS2 NDUFA2
TNFAIP3 SLX9 PIK3R4 FKBP4 POLE4 OR2T8 ENDOG AMY2A GOLGA8R WDR36 TOR1AIP2 POLE3 NDUFAF7 OR2T27 H2BC17 MRPS26 SREBF2 UTP14A ELMO2 RAB35 SMG1 SPAG5 PDS5A EEF1A1 LCE1F
GFM1 CHKA MRPL20 BSG IRS1 PYURF OR6C6 EIF5B QRSL1 KNTC1 SOWAHC CERS2 NDUFA6 SFTA2 KIF2A OXSM COA6 MRPL12 DCAKD ST6GAL2 TIMM17A MED24 TMSB10 GAL3ST4 MRPL28
PDCD2L VAPA WHAMM CAND1 LRRC37A2 CEP97 PSME3 WDR73 ARF6 TCERG1 MRPL19 IHO1 COX5B SINHCAF SREK1 ARL2BP TXNRD1 CDC25B KRTAP10-9 OR1E2 SUMO2 NDUFA8 EMC1 KDM8 WDR44
AARS2 FAF2 CLCC1 IFITM2 RPL35A RAB5C TIPRL DEFB129 RPL15 MCMBP FOXK1 FZR1 CEND1 CMIP CYB5B KRTAP21-1 RCE1 RPSA PLEKHJ1 CTAGE9 TAF6L CTDNEP1 RABL2A NDUFS1 JUN
CNOT7 ACD PTCD1 SPRING1 CTBP2 RPL41 KRTAP17-1 DPY19L2 ELOA HNRNPR EXOC2 POC1B NDUFA9 ALDOC NACA2 MKRN1 NDUFAF4 YAP1 TMT1A PARN PHC1 INTS13 LSM12 PET117 HESX1
RELA ITGB5 DHX35 MRPS28 SLC25A38 ARMC5 GSDMA LCE2C LCE1B ASNS ADAT2 NIPBL RTN4IP1 TACC3 GOLGA8N HARS2 IGF1R NUP35 ZNF593 MAF1 YWHAZ CWF19L1 OR2T2 GATAD2A GNAQ
BRMS1 RCC1L RPS2 CASC3 WDR70 BRAT1 TIPARP CNOT9 RPL21 COXFA4 SREBF1 NKX2-5 ZNF559 TFAP4 MRPL9 ZNF37A ARL10 YEATS2 NDUFB4 SPATA31A7 INTS10 RHOA UAP1 P3H4 MICOS10
FSCN1 BRAF SSX5 MGAT5B COQ5 UCHL5 MADCAM1 TRIM61 RFWD3 PTMS SETD2 NONO COASY KRTAP4-3 FAM50A OR5K3 BAP1 RPL6 HSD17B12 TRMT10C DLG5 ARPC2 NAPRT GZMH HEATR3
NCKAP1 RPL13A FCGR1A RNF7 LMNA NSMCE4A NPAS4 ISCA1 COIL GPATCH1 INTS4 SDHA MAP2K7 NAA30 RRN3 NDUFB8 HSF1 MDM2 PTPN20 PDCD6IP MEMO1 COQ2 SAMD4B SERF2 CYC1
H2AC8 CHTF8 DDN MRPS6 CTC1 COX6B1 MRPL40 MRPS27 NME6 BHLHA15 HECTD1 PPP2R2A DLGAP5 RPL7L1 RPS6KA3 KIF18B MYB LIN37 LSM14A SLC4A7 TMX2 NDUFAF6 MT1G FANCI ATXN7L3
PI4KB NFKBIA COX4I1 RPS10 POC1A NDUFA1 C18ORF21 OR4K1 RTRAF WDR4 SLC25A5 METTL17 TMEM230 NDUFB1 CYLD ARHGAP1 RASA4 C3orf38 BRIP1 DUXA ORC3 SPTSSA BAZ1B TEFM SNRNP48
NCOA4 MIMS1 SPRR1B LARS2 TUBD1 PARS2 SMIM3 TEN1 SNRPD3 PRB2 TECR ANKRD36 WARS2 UQCRB RPL23A OR13D1 SDHB FARS2 PPME1 HAPSTR1 ZNHIT1 HSD17B10 C1D METTL15 MRPS35
FASN LIG1

Set: MDST8
